SIX5 (SIX homeobox 5)
Homo sapiens, ChEA3 tissue library, brain

Content: genes co-expressed with the factor in samples of this tissue

Co-expressed genes (300):
PTBP1, YBX1, LMNB2, LMNB1, HNRNPUL1, TCF3, PABPC1, PRMT1, MDK, KHSRP, EIF4A1, NOTCH3, H2AX, ILF3, SZRD1, RPS17, HNRNPM, SERPINH1, FUS, IGFBP2, RPL28, FKBP10, IGF2BP1, UBE2S, RPS16,
RPSA, RPL35, RCN1, H1-10, TRIM28, RPL19, RCC2, NES, GANAB, KDELR1, RPS20, PPP1R14B, RPL8, RPL10A, RPS24, RPL29, HMGA1, RPS3, PDIA4, SNRPB, FOXP4, GATAD2A, RPL7AP69, SMARCD1, ISYNA1,
RALY, RPL11, HDGF, PTK7, RPL12, HMGN1, RPL18, SERBP1, RPS2, PDAP1, TKT, RPS23, CARHSP1, LSM4, CHD4, RPS5, TSPAN18, CCND1, BTF3, RP11-307E17.9, NME4, RPL7A, RPS27, RPLP0, RPL24,
PFN1, PDLIM7, ZNF219, IDH2, SRSF9, RPL36, UBE2I, HNRNPD, GALNT2, FSCN1, TNFRSF10B, RPS15, RPLP2, SMO, ZNF90, RPL18A, HNRNPA1, RANBP1, RPL17, EWSR1, P4HB, COL2A1, FAU, RPL27, RPS10,
RPS21, EIF5A, SCRIB, RPL14, MTA1, EEF2, RPL30, PXDN, TEAD2, RPS18, NOTCH1, ZFP36L1, ANP32A, GADD45GIP1, SNRPA, GNAI2, DEK, AGRN, RPS25, FBL, BOC, SOX2, SEPTIN9, RPL22, CD276,
CPXM1, MACROH2A2, RPS13, IGDCC3, KHDRBS1, PCBP1, FGFR1, HNRNPAB, H3-3A, SF3B2, EPHB4, FLNA, YBX3, CFL1, AGBL5, PPDPF, CNN2, CTB-63M22.1, NUCLEOLIN, ERF, PHB2, KIRREL1, FADS2, GNB2, MANF,
ERBB2, SRSF1, DAG1, RPS26, SERF2, RPL32, HCFC1, PPP4C, SNRPD3, NT5DC2, RPS29, ERH, FZD2, SLC25A6, NOP53, EEF1B2, U2AF2, MIF, TACC3, SLC2A1, VIM, RPS6, CENPV, ADAMTS7, NME2,
PARP1, PA2G4, CKAP4, TYMS, DTX4, MRC2, RPL23A, CD99, ODC1, RPL26, MARCKSL1, YAP1, HDLBP, ID3, RP11-621K7.1, RPS9, RPL6, LOC102724594, RPS12, UBA52, RPS7, RPL10, RPL35A, RPL37, CALR,
TMA7, SLC2A4RG, SND1, RPL27A, ANP32B, VCP, RPL13A, COL18A1, PGD, PCBP2, GOLGA2P7, CBX1, EIF4G1, PYCR1, SLC4A2, SCARF2, SOX3, FGFBP3, CNOT12, HNRNPA3, PTMS, PBX2, RPS8, ALYREF, SF3A2,
PABPN1, RACK1, SLC39A7, RPL13, ARHGEF40, PLXNB2, SMARCA4, POLR2E, SF3B4, RP11-452G18.2, RP11-691N7.6, PLTP, IGF2BP2, CRB2, NECTIN2, CRABP2, EHMT2, AC012314.1, AC012314.2, AC012314.3, AC012314.4, AC012314.5, AC012314.6, DYNC2I2, LLGL1,
RPL31, KIFC1, SLC39A1, RGMA, RPLP1, SDK2, MACROH2A1, PTMA, BCL2L12, MRPL11, AC010970.2, RBM3, FBN2, PDIA3, P2RY11, POLR2L, RP11-864N7.2, EIF3F, MCL1, MEX3A, PPP1CA, PIGL, RPS19, HNRNPU, LRRC3C,
CTB-50L17.10, UNC119B, ANAPC11, SLC25A3, HMG20B, TTYH3, INPPL1, C1QBP, TUBB6, RPL23, SFRP2, SAE1, RPL23AP42, MSI1, RPL38, NR2F1, DBN1, NACA, LAPTM4B, HNRNPA2B1, HSF1, SEC61A1, EEF1A1, DOT1L, FAM110A
